Organism: Mus musculus
Source: Enrichr library CellMarker 2024
Set type: marker genes of a cell type
Resource: http://bio-bigdata.hrbmu.edu.cn/CellMarker/

Genes (12):
Cel, Fabp1, Fabp4, Fabp5, Krt79, Mrc1, Nr1d1, Nr2f6, Plet1, Plin2, Pparg, Lcp1

Set: Lipofibroblast Lung Mouse
